Gene list: VCL
Species: Homo sapiens
Database: Harmonizome dataset Hub Proteins Protein-Protein Interactions
Description: vinculin. Vinculin is a cytoskeletal protein associated with cell-cell and cell-matrix junctions, where it is thought to function as one of several interacting proteins involved in anchoring F-actin to the membrane. Defects in VCL are the cause of cardiomyopathy dilated type 1W. Dilated cardiomyopathy is a disorder characterized by ventricular dilation and impaired systolic function, resulting in congestive heart failure and arrhythmia. Multiple alternatively spliced transcript variants have been found for this gene, but the biological validity of some variants has not been determined. [provided by RefSeq, Jul 2008] (NCBI Entrez Gene Database, 7414)
Link: http://www.ncbi.nlm.nih.gov/gene/7414
Set type: hub protein
Association: protein-hub protein associations from aggregated protein-protein interaction data
Measurement: association by data aggregation

Genes (107):
ABI2, ACTA1, ACTB, ACTC1, ACTG1, ACTN1, ACTN2, ACTN3, ACTN4, ANXA2, ARHGEF1, ATP5F1B, B2M, BCAR1, BRME1, CALML5, CATSPERT, CBX2, CDH1, CEP350, CIRBP, CLTC, COL8A1, CORO2B, CTNNA1,
CTNNA2, CTNNA3, CTNNB1, CYCS, DCT, DDX1, DDX3X, DDX46, EEF1A1, EIF3F, EIF4E, FEN1, G3BP1, GAPDH, GSN, HADHB, HNRNPDL, HNRNPK, HSPA8, IL7R, LETM2, LGALS1, LGALS3BP, LRRN2, MIF,
MYH9, MYL6, NONO, NRAP, NUDT21, PDIA3, PFN1, PGAM2, PKD1, PRKCA, PRKCE, PRKN, PRPF40A, PSMB1, PSME1, PTK2, PXN, RACK1, RAVER1, RBM3, RIT2, RPS19, RPS21, RPS24, RPSA,
RTCB, RTRAF, S100A13, SCFD1, SELE, SERPINH1, SLC16A5, SLC25A1, SNRPA, SNRPE, SNRPG, SORBS1, SORBS2, SORBS3, SRC, STX3, SYNCRIP, TFRC, TGFB1I1, TLN1, TLN2, TRIP6, TUBB2A, U2AF1, U2AF2,
UBC, VASP, VCL, VIM, WDTC1, XIRP1, YWHAZ
